Phenotype: hepatocyte
Organism: Danio rerio
Source: ZFIN single-gene phenotypes, by affected structure or process
Aspect: zebrafish anatomy
The main structural component of the liver. They are specialized epithelial cells that are organized into interconnected plates called lobules.
Identifier: ZFA:0009111
Synonyms: hepatocytes
Parent terms: is a anatomical entity; is a epithelial cell; part of liver

Genes whose perturbation gives this phenotype (69):
- vps18 (VPS18 core subunit of CORVET and HOPS complexes): (increased distance hepatocyte) vps18<hi2499aTg> ZDB-PUB-050711-9; (increased size) vps18<hi2499aTg> ZDB-PUB-050711-9; (vacuole increased amount) vps18<hi2499aTg> ZDB-PUB-050711-9; 1 more
- npc2.1 (NPC intracellular cholesterol transporter 2, tandem duplicate 1): (increased accumulation hepatocyte lipid droplet) npc2.1<waw302/waw302> (TL) ZDB-PUB-210515-9; (nucleus increased size) npc2.1<waw302/waw302> (TL) ZDB-PUB-210515-9
- rbm15 (RNA binding motif protein 15): (decreased amount) rbm15<cq96/cq96> ZDB-PUB-200611-4
- thoc2 (THO complex 2): (increased size) thoc2<hi3237Tg> ZDB-PUB-050711-9
- lrpprc (leucine-rich pentatricopeptide repeat containing): (mitochondrion morphology) lrpprc<mn0235Gt/mn0235Gt> ZDB-PUB-221122-17
- kdsr (3-ketodihydrosphingosine reductase): (ballooning) kdsr<muz106/muz106> (AB) ZDB-PUB-150508-4; (increased size) kdsr<muz106/muz106> (AB/TU) ZDB-PUB-190206-8; (mitochondrial crista damaged) kdsr<muz106/muz106> (AB/TU) ZDB-PUB-190206-8; 2 more
- cdipt (CDP-diacylglycerol--inositol 3-phosphatidyltransferase (phosphatidylinositol synthase)): (necrotic) cdipt<hi559Tg/hi559Tg> ZDB-PUB-110517-2; (endoplasmic reticulum lumen swollen) cdipt<hi559Tg/hi559Tg> ZDB-PUB-110517-2; (endoplasmic reticulum lumen vacuolated) cdipt<hi559Tg/hi559Tg> ZDB-PUB-110517-2; 5 more
- tulp3 (TUB like protein 3): (cytoplasm transparent) tulp3<uf3/uf3>; li1Tg (AB/TL) ZDB-PUB-220410-4
- nf2b (NF2, moesin-ezrin-radixin like (MERLIN) tumor suppressor b): (increased distance hepatocyte) nf2b<hi3332Tg> ZDB-PUB-050711-9
- cnr2 (cannabinoid receptor 2): (morphology) cnr2<zf680/zf680> (TU) ZDB-PUB-160218-3; (decreased amount) cnr2<zf680/zf680>; as3Tg ZDB-PUB-160218-3
- slc25a20 (solute carrier family 25 member 20): (vacuole absence of anatomical entity) slc25a20<nii7/nii7> (AB) ZDB-PUB-241210-1; (lipid droplet increased distribution) slc25a20<nii7/nii7> (AB) ZDB-PUB-241210-1; (nucleolus prominent) slc25a20<nii7/nii7> (AB) ZDB-PUB-241210-1; 2 more
- vps39 (VPS39 subunit of HOPS complex): (increased size) vps39<t20290/t20290> ZDB-PUB-071219-18; (necrotic) vps39<t20290/t20290> ZDB-PUB-071219-18; (disorganized) vps39<t20290/t20290> ZDB-PUB-071219-18; 1 more
- csf1ra (colony stimulating factor 1 receptor, a): (lipid droplet increased amount) csf1ra<nku3/nku3> (TU) ZDB-PUB-210317-17
- fgf10a (fibroblast growth factor 10a): (mislocalised) fgf10a<tbvbo/tbvbo> ZDB-PUB-070212-11
- fbxl4 (F-box and leucine rich repeat protein 4): (mitochondrial crista damaged) fbxl4<sa12470/sa12470> ZDB-PUB-220727-8; (has extra parts of type hepatocyte lipid droplet) fbxl4<sa12470/sa12470> ZDB-PUB-220727-8; (autophagosome increased area) fbxl4<sa12470/sa12470> ZDB-PUB-220727-8; 1 more
- lars1b (leucyl-tRNA synthetase 1b): (TORC1 signaling increased occurrence) lars1b<cq68/cq68>; gz15Tg ZDB-PUB-180929-2
- pnpla2 (patatin-like phospholipase domain containing 2): (lipid droplet increased size) pnpla2<ecn8/ecn8> (AB) ZDB-PUB-210611-8
- ltv1 (LTV1 ribosome biogenesis factor): (decreased distribution) ltv1<swu54/swu54> (TU) ZDB-PUB-211026-10
- grna (granulin a): (decreased amount) zf235Tg + MO5-grna + MO6-grna ZDB-PUB-101027-24; (apoptotic) zf235Tg + MO5-grna + MO6-grna ZDB-PUB-101027-24; (decreased area) zf235Tg + MO5-grna + MO6-grna ZDB-PUB-101027-24
- vps51 (VPS51 subunit of GARP complex): (decreased functionality) vps51<p9emcf/p9emcf> ZDB-PUB-111021-6
- utp4 (UTP4 small subunit processome component): (rough endoplasmic reticulum increased amount) WT + MO1-utp4 ZDB-PUB-131119-44; (rough endoplasmic reticulum increased amount) WT + MO2-utp4 ZDB-PUB-131119-44
- cnr1 (cannabinoid receptor 1): (morphology) cnr1<zf679/zf679> (TU) ZDB-PUB-160218-3; (decreased amount) cnr1<zf679/zf679>; as3Tg ZDB-PUB-160218-3
- tsc2 (TSC complex subunit 2): (ballooning) tsc2<muz111/muz111> (AB) ZDB-PUB-150508-4
- prickle1a (prickle homolog 1a): (decreased amount) WT + MO4-prickle1a ZDB-PUB-110119-7
- unm_muz104: (ballooning) unm_muz104<muz104/muz104> (AB) ZDB-PUB-150508-4; (increased size) unm_muz104<muz104/muz104> (AB) ZDB-PUB-150508-4; (vesicle increased size) unm_muz104<muz104/muz104> (AB) ZDB-PUB-150508-4
- apc (APC regulator of WNT signaling pathway): (increased amount) apc<hu745/+>; as3Tg ZDB-PUB-080701-3
- dnmt1 (DNA methyltransferase 1): (increased size) TL + MO5-dnmt1 + MO6-dnmt1 ZDB-PUB-110221-11; (mislocalised posteriorly) dnmt1<s872/s872>; gz15Tg ZDB-PUB-090731-2; (aggregated) dnmt1<s872/s872>; gz15Tg ZDB-PUB-090731-2; 5 more
- unm_muz101: (apoptotic) unm_muz101<muz101/muz101> (AB) ZDB-PUB-150508-4
- smc2 (structural maintenance of chromosomes 2): (nucleus increased size) smc2<zf3797/zf3797>; gz15Tg (AB) ZDB-PUB-210929-8; (DNA double-strand break processing increased process quality) smc2<zf3797/zf3797>; gz15Tg (AB) ZDB-PUB-210929-8
- asxl1 (ASXL transcriptional regulator 1): (crowded) asxl1<zdf34/zdf34> ZDB-PUB-190509-2; (structure) asxl1<zdf34/zdf34> ZDB-PUB-190509-2; (anatomical boundary amorphous) asxl1<zdf34/zdf34> ZDB-PUB-190509-2; 2 more
- snx7 (sorting nexin 7): (apoptotic) TL + MO1-snx7 ZDB-PUB-120111-8
- srebf1 (sterol regulatory element binding transcription factor 1): (condensed) srebf1<zf3756/zf3756> (AB) ZDB-PUB-210731-4
- gper1 (G protein-coupled estrogen receptor 1): (cell cycle process quality) gper1<zf2223/zf2223>; as3Tg ZDB-PUB-190115-8
- med12 (mediator complex subunit 12): (morphology) med12<s435/s435>; s854Tg ZDB-PUB-080414-12
- becn1 (beclin 1, autophagy related): (apoptotic chromosome condensation increased occurrence) becn1<hza56/+> (AB) ZDB-PUB-200229-2
- ppp1r12a (protein phosphatase 1, regulatory subunit 12A): (decreased amount) ppp1r12a<sq181/sq181> (AB) ZDB-PUB-080915-1
- abcb11b (ATP binding cassette subfamily B member 11b): (mitochondrion malformed) abcb11b<ci200/ci200> ZDB-PUB-171102-4; (glycogen decreased amount) abcb11b<ci200/ci200> ZDB-PUB-171102-4; (has extra parts of type hepatocyte autophagosome) abcb11b<ci200/ci200> ZDB-PUB-171102-4; 10 more
- lipf (lipase F, gastric type): (lipid droplet increased size) lipf<ecn5/ecn5> (AB) ZDB-PUB-210611-8
- focad (focadhesin): (apoptotic) focad<imb6/imb6> (AB) ZDB-PUB-220723-2; (apoptotic process increased occurrence) focad<imb6/imb6> (AB) ZDB-PUB-220723-2; (swollen) focad<imb6/imb6> (AB) ZDB-PUB-220723-2; 1 more
- tnfa (tumor necrosis factor a (TNF superfamily, member 2)): (decreased distribution) AB + MO6-tnfa ZDB-PUB-160702-2; (decreased amount) AB + MO6-tnfa ZDB-PUB-160702-2
- tomm22 (translocase of outer mitochondrial membrane 22 homolog (yeast)): (decreased amount) tomm22<s469/s469>; gz15Tg ZDB-PUB-100525-6; (apoptotic) tomm22<s469/s469>; gz15Tg ZDB-PUB-100525-6; (increased amount) s939Tg + MO1-tomm22 ZDB-PUB-170303-5; 1 more
- tert (telomerase reverse transcriptase): (vacuolated) tert<hu3430/hu3430> ZDB-PUB-130709-19
- tubg1 (tubulin, gamma 1): (increased size) tubg1<hi3785Tg> ZDB-PUB-050711-9
- sav1 (salvador family WW domain containing protein 1): (apical-basal polarity) sav1<mw95/mw95> ZDB-PUB-200524-5
- hnf1ba (HNF1 homeobox Ba): (undifferentiated) hnf1ba<hi548Tg/hi548Tg> ZDB-PUB-011214-8
- etfa (electron transfer flavoprotein subunit alpha): (increased size) etfa<vu463/vu463> ZDB-PUB-130710-30; (ballooning) etfa<vu463/vu463> (AB) ZDB-PUB-150508-4; (increased size) etfa<vu463/vu463> (AB) ZDB-PUB-150508-4
- cldn15lb (claudin 15-like b): (spatial pattern) cldn15lb<fh290/fh290> ZDB-PUB-111111-8; (apical-basal polarity) cldn15lb<fh290/fh290> ZDB-PUB-111111-8
- selenoh (selenoprotein H): (apoptotic) selenoh<hi2737Tg/hi2737Tg> ZDB-PUB-160903-3; (ballooning) selenoh<hi2737Tg/hi2737Tg> ZDB-PUB-160903-3
- sox9b (SRY-box transcription factor 9b): (organization quality) sox9b<fh313/fh313>; s942Tg ZDB-PUB-120702-40
- supv3l1 (SUV3-like helicase): (disorganized) supv3l1<vu497Gt/vu497Gt>; gz15Tg; s955Tg ZDB-PUB-120822-37; (detached from liver) supv3l1<vu497Gt/vu497Gt>; gz15Tg; s955Tg ZDB-PUB-120822-37
- epcam (epithelial cell adhesion molecule): (decreased amount) epcam<hi2151Tg>; as3Tg ZDB-PUB-130403-19
- trappc11 (trafficking protein particle complex subunit 11): (endoplasmic reticulum distended) trappc11<hi1532bTg/hi1532bTg>; lri500Tg; mss9Tg ZDB-PUB-160226-3; (Golgi apparatus broken) trappc11<hi1532bTg/hi1532bTg>; lri500Tg; mss9Tg ZDB-PUB-160226-3; (morphology) trappc11<hi1532bTg/hi1532bTg>; lri500Tg; mss9Tg ZDB-PUB-160226-3; 4 more
- npc1 (Niemann-Pick disease, type C1): (morphology) npc1<ihb334/ihb334> ZDB-PUB-180614-18; (vacuolated) npc1<ihb334/ihb334> ZDB-PUB-180614-18; (vacuole increased amount) npc1<zf3970/zf3970> (AB) ZDB-PUB-230404-50; 4 more
- slc16a6a (solute carrier family 16 member 6a): (lipid droplet increased amount) slc16a6a<s951/s951>; gz2Tg; gz4Tg; m1018Tg (WIK) ZDB-PUB-120207-6
- raraa (retinoic acid receptor, alpha a): (decreased amount) zf235Tg + MO1-raraa ZDB-PUB-120928-22
- vmp1 (vacuole membrane protein 1): (endoplasmic reticulum membrane distended) vmp1<jt3/jt3> (RW) ZDB-PUB-190919-1; (endoplasmic reticulum membrane morphology) vmp1<jt3/jt3> (RW) ZDB-PUB-190919-1; (lipoprotein transport disrupted) vmp1<jt3/jt3> (RW) ZDB-PUB-190919-1; 3 more
- naxe (NAD(P)HX epimerase): (apoptotic) naxe<muz108/muz108> (AB) ZDB-PUB-150508-4; (nucleus broken) naxe<muz108/muz108> (AB) ZDB-PUB-150508-4; (ballooning) naxe<muz108/muz108> (AB) ZDB-PUB-150508-4; 1 more
- bef: (degenerate) bef<m362/m362> (AB) ZDB-PUB-970210-28
- unm_m73: (degenerate) unm_m73<m73/m73> (AB) ZDB-PUB-970210-28
- igf2bp1 (insulin like growth factor 2 mRNA binding protein 1): (decreased amount) zf3396Tg + MO3-igf2bp1 + MO4-igf2bp1 (AB) ZDB-PUB-200403-248
- npas4l (neuronal PAS domain protein 4 like): (decreased amount) npas4l<s5/s5>; pd24Tg/pd24Tg; s896Tg/s896Tg ZDB-PUB-120411-2
- sec13 (SEC13 homolog, nuclear pore and COPII coat complex component): (endoplasmic reticulum morphology) sec13<sq198/sq198> (AB) ZDB-PUB-120529-7; (endoplasmic reticulum vacuolated) sec13<sq198/sq198> (AB) ZDB-PUB-120529-7
- ahcy (adenosylhomocysteinase): (mitochondrial crista condensed) ahcy<p14nb/p14nb> ZDB-PUB-090217-19; (mitochondrion structure) ahcy<p14nb/p14nb> ZDB-PUB-090217-19; (increased size) ahcy<p14nb> ZDB-PUB-110221-11
- unm_muz109: (ballooning) unm_muz109<muz109/muz109> (AB) ZDB-PUB-150508-4
- abcc12 (ATP binding cassette subfamily C member 12): (necrotic) abcc12<ci203/ci203> ZDB-PUB-210328-3
- uhrf1 (ubiquitin-like with PHD and ring finger domains 1): (DNA-methyltransferase activity decreased process quality) uhrf1<hi272Tg> ZDB-PUB-150108-8; (nucleus elongated) uhrf1<hi272Tg/hi272Tg>; mss4Tg ZDB-PUB-210807-7; (nucleus increased volume) uhrf1<hi272Tg/hi272Tg>; mss4Tg ZDB-PUB-210807-7; 9 more
- pex13 (peroxisomal biogenesis factor 13): (peroxisome decreased amount) AB + MO2-pex13 ZDB-PUB-100621-36
- urb1 (URB1 ribosome biogenesis homolog): (decreased amount) urb1<cq31/cq31> ZDB-PUB-171219-3; (decreased amount) WT + MO2-urb1 ZDB-PUB-171219-3
- rargb (retinoic acid receptor, gamma b): (increased amount) zf235Tg + MO1-rargb ZDB-PUB-120928-22
